Organism: Mus musculus
Source: Enrichr library MGI Mammalian Phenotype 2017
Set type: genes associated with a phenotype

Genes (25):
Ahr, Chuk, Col1a1, Cst6, CTSV, Dsg4, Egfr, Ercc2, Errfi1, Fbn1, Gnptab, Gsdma3, Hr, Htt, Jdp2, Krt16, Krt9, Ldlr, Mir203, Nfkbiz, Rag1, Relb, Ripk4, Slc27a4, Uros

Gene set: MP:0001200 thick skin
